Organism: Canis lupus familiaris
Source: Gene Ontology annotations
Aspect: cellular component
Evidence codes: IEA electronic annotation

Genes annotated directly (1):
- MAPK8IP1 (mitogen-activated protein kinase 8 interacting protein 1): located in, IEA

GO term: dentate gyrus mossy fiber
Hippocampal mossy fiber produced by dentate gyrus granule cells.
Identifier: GO:0044302
Synonyms: dentate gyrus mossy fibre
Parent terms: is a hippocampal mossy fiber
